Gene list: H3K79me2_MEL cell line_mm9_1 (part 2 of 3)
Species: Mus musculus (genes given as human orthologs)
Database: Harmonizome dataset ENCODE Histone Modification Site Profiles
Set type: histone modification site profile
Association: gene-histone modification site profile associations by modification of histone near gene in cell line
Measurement: histone DNA-binding by ChIP-seq

Genes, continued:
H2BC26, H2BC6, H3-3A, H3-3B, H3-5, H3C1, H3C4, H3C8, H4C12, H4C14, H4C16, H4C8, H6PD, HABP4, HACD1, HACD2, HACD3, HACE1, HACL2, HADHA, HADHB, HAGH, HAGHL, HAPSTR1, HARBI1,
HARS1, HARS2, HAT1, HAUS1, HAUS2, HAUS3, HAUS4, HAUS5, HAUS6, HAUS7, HAUS8, HAX1, HBP1, HBS1L, HCCS, HCFC1R1, HCFC2, HCLS1, HCST, HDAC1, HDAC10, HDAC2, HDAC3, HDAC5, HDAC8,
HDDC2, HDDC3, HDGFL2, HDHD2, HDHD5, HDIP1, HDLBP, HEATR1, HEATR3, HEATR5A, HEATR5B, HEATR6, HECA, HECTD1, HECTD3, HECTD4, HEG1, HELB, HELLS, HELQ, HELZ, HELZ2, HEMGN, HEMK1, HEMK2,
HERC1, HERC2, HERC4, HERPUD1, HERPUD2, HES1, HES6, HEXA, HEXIM1, HEXIM2, HGH1, HGS, HGSNAT, HIBADH, HIBCH, HIC2, HIF1A, HIF1AN, HIGD1A, HIGD2A, HIKESHI, HILPDA, HINFP, HINT1, HINT2,
HIPK1, HIPK2, HIPK3, HIRA, HIRIP3, HIVEP1, HJURP, HLA-A, HLA-DMA, HLA-E, HLTF, HLX, HM13, HMBOX1, HMCES, HMG20A, HMG20B, HMGA1, HMGB1, HMGB2, HMGB3, HMGCL, HMGCR, HMGN1, HMGN2,
HMGN5, HMGXB3, HMGXB4, HMMR, HMOX1, HMOX2, HMX2, HNRNPA0, HNRNPA1, HNRNPA2B1, HNRNPA3, HNRNPD, HNRNPF, HNRNPH1, HNRNPH2, HNRNPH3, HNRNPK, HNRNPL, HNRNPLL, HNRNPR, HNRNPU, HNRNPUL1, HNRNPUL2, HOMER1, HOMER2,
HOMER3, HOMEZ, HOOK2, HOOK3, HORMAD2, HOXB13, HOXC10, HOXC4, HOXC5, HOXC6, HOXD8, HP1BP3, HPCAL1, HPRT1, HPS3, HPS4, HPS5, HPS6, HRAS, HROB, HS1BP3, HS2ST1, HSBP1, HSCB, HSD17B10,
HSD17B11, HSD17B12, HSD17B4, HSD17B8, HSDL1, HSF1, HSF2, HSF4, HSP90AA1, HSP90AB1, HSP90B1, HSPA13, HSPA14, HSPA2, HSPA4L, HSPA5, HSPA8, HSPA9, HSPB6, HSPBAP1, HSPBP1, HSPD1, HSPE1, HSPH1, HTATIP2,
HTATSF1, HTR2A, HTRA2, HTT, HUS1, HUS1B, HUWE1, HYAL2, HYAL3, HYCC1, HYCC2, HYI, HYLS1, HYOU1, HYPK, IAH1, IARS1, IARS2, IBA57, IBTK, ICAM1, ICAM2, ICAM4, ICAM5, ICE2,
ICMT, ID1, ID2, IDE, IDH1, IDH2, IDH3A, IDH3B, IDH3G, IDNK, IDS, IDUA, IER2, IER3, IER3IP1, IER5, IFI27L1, IFI35, IFIH1, IFITM2, IFNAR1, IFNAR2, IFNGR1, IFNGR2, IFRD1,
IFT122, IFT140, IFT20, IFT25, IFT27, IFT38, IFT46, IFT52, IFT54, IFT56, IFT80, IFT88, IGBP1, IGF1R, IGF2R, IGFBP4, IGFLR1, IGHMBP2, IGIP, IGSF8, IK, IKBIP, IKBKB, IKBKG, IKZF1,
IKZF5, IL10RB, IL17RA, IL27RA, IL6ST, IL9R, ILF2, ILF3, ILK, ILKAP, ILRUN, IMMP1L, IMMP2L, IMMT, IMP3, IMP4, IMPA1, IMPA2, IMPACT, IMPDH1, IMPDH2, INAFM1, INCA1, ING1, ING2,
ING3, ING4, ING5, INKA1, INO80, INO80B, INO80C, INO80D, INO80E, INPP4A, INPP5A, INPP5F, INPPL1, INSIG1, INTS1, INTS10, INTS11, INTS12, INTS13, INTS14, INTS2, INTS3, INTS4, INTS5, INTS6,
INTS6L, INTS7, INTS8, INTS9, INTU, INVS, IP6K1, IP6K2, IPMK, IPO11, IPO13, IPO4, IPO5, IPO7, IPO8, IPO9, IPPK, IQCB1, IQCC, IQCE, IQCH, IQGAP1, IQGAP3, IRAG2, IRAK1,
IRAK1BP1, IRAK4, IREB2, IRF2, IRF2BP1, IRF2BP2, IRF2BPL, IRF3, IRGM, IRGQ, IRS2, ISCA1, ISCA2, ISCU, ISG20, ISG20L2, ISOC1, ISOC2, IST1, ISY1, ISYNA1, ITCH, ITFG1, ITGA4, ITGA5,
ITGAV, ITGB1, ITGB1BP1, ITGB2, ITGB3BP, ITM2B, ITM2C, ITPA, ITPK1, ITPKA, ITPKC, ITPR1, ITPR3, ITPRID2, ITPRIP, ITPRIPL1, ITPRIPL2, ITSN1, ITSN2, IVNS1ABP, IWS1, IZUMO4, JADE1, JADE2, JAGN1,
JAK1, JAK2, JAK3, JARID2, JKAMP, JMJD4, JMJD6, JMY, JPT1, JPT2, JPX, JRK, JTB, JUNB, JUND, JUP, KANSL1, KANSL1L, KANSL3, KARS1, KAT14, KAT2A, KAT5, KAT6A, KAT6B,
KAT7, KAT8, KATNA1, KATNAL1, KATNBL1, KATNIP, KAZALD1, KBTBD3, KBTBD4, KBTBD7, KBTBD8, KCMF1, KCNH3, KCNJ14, KCNK5, KCTD10, KCTD13, KCTD18, KCTD2, KCTD20, KCTD3, KCTD4, KCTD5, KCTD6, KCTD7,
KCTD9, KDELR1, KDELR2, KDM1A, KDM1B, KDM2A, KDM2B, KDM3A, KDM3B, KDM4A, KDM4B, KDM4D, KDM5A, KDM5B, KDM5D, KDM6A, KDM6B, KDM7A, KDM8, KDSR, KEL, KGD4, KHDC4, KHDRBS1, KHK,
KHNYN, KHSRP, KIAA0232, KIAA0319L, KIAA0586, KIAA0825, KIAA0930, KIAA1143, KIAA1191, KIAA1328, KIAA1549, KICS2, KIDINS220, KIF13B, KIF14, KIF15, KIF16B, KIF18A, KIF18B, KIF1B, KIF1C, KIF20A, KIF20B, KIF21B, KIF22,
KIF23, KIF24, KIF2A, KIF2C, KIF3A, KIF3B, KIF4A, KIF5B, KIF7, KIFBP, KIFC1, KIFC3, KISS1R, KIZ, KLC2, KLC4, KLF1, KLF10, KLF11, KLF13, KLF16, KLF3, KLF5, KLF6, KLF7,
KLHDC10, KLHDC2, KLHDC3, KLHDC4, KLHDC8B, KLHL10, KLHL12, KLHL15, KLHL17, KLHL2, KLHL20, KLHL22, KLHL23, KLHL25, KLHL26, KLHL27, KLHL28, KLHL42, KLHL6, KLHL7, KLHL8, KLHL9, KLRG2, KMT2A, KMT2B,
KMT2C, KMT2E, KMT5A, KMT5B, KMT5C, KNL1, KNSTRN, KNTC1, KPNA4, KPNA6, KPNB1, KRABD3, KRAS, KRCC1, KRIT1, KRR1, KRTCAP2, KSR1, KTI12, KTN1, KXD1, KYAT1, L2HGDH, L3HYPDH, L3MBTL2,
L3MBTL3, LACTB, LACTB2, LAGE3, LAMA5, LAMC1, LAMP1, LAMP2, LAMTOR1, LAMTOR2, LAMTOR3, LAMTOR4, LAMTOR5, LANCL1, LANCL2, LAP3, LARP1B, LARP4B, LARP7, LARS1, LARS2, LAS1L, LASP1, LATS1, LATS2,
LBR, LCLAT1, LCMT1, LCMT2, LCORL, LDAH, LDHA, LDLRAD3, LDLRAP1, LEMD2, LEMD3, LENG1, LENG8, LENG9, LEO1, LEPROT, LEPROTL1, LETM1, LETM2, LETMD1, LFNG, LGALS1, LGALS7, LGALS8, LGALS9,
LGALSL, LGR4, LIAS, LIG3, LIG4, LIMD2, LIMK1, LIMK2, LIMS1, LIN37, LIN52, LIN54, LIN7C, LIN9, LINS1, LIPE, LIPT1, LIPT2, LITAF, LLGL1, LLGL2, LLPH, LMAN1, LMAN2L, LMBR1L,
LMBRD1, LMBRD2, LMF1, LMF2, LMNB1, LMNB2, LMO4, LMTK2, LNPEP, LNPK, LNX2, LOC100129361, LOC100505767, LOC102288414, LOC81691, LONP1, LONP2, LONRF1, LOXL3, LPCAT2, LPCAT3, LPCAT4, LPIN1, LPIN2, LPXN,
LRBA, LRCH1, LRCH3, LRFN4, LRIG2, LRMDA, LRP10, LRP12, LRP5, LRP6, LRPAP1, LRPPRC, LRR1, LRRC1, LRRC14, LRRC20, LRRC24, LRRC27, LRRC28, LRRC40, LRRC41, LRRC42, LRRC45, LRRC47, LRRC56,
LRRC57, LRRC58, LRRC75A, LRRC8A, LRRC8B, LRRC8C, LRRC8D, LRRCC1, LRRFIP2, LRRK1, LRSAM1, LRTOMT, LRWD1, LSG1, LSM1, LSM10, LSM11, LSM14A, LSM14B, LSM2, LSM3, LSM4, LSM5, LSM6, LSM7,
LSS, LTA4H, LTAP1, LTB, LTBR, LTN1, LTO1, LTV1, LUC7L, LUC7L2, LUZP1, LY6E, LY6K, LYAR, LYN, LYPLA1, LYPLA2, LYRM1, LYRM2, LYRM4, LYRM7, LYRM9, LYSET, LYSMD1, LYSMD3,
LYST, LZIC, LZTR1, LZTS2, M6PR, MACIR, MACO1, MACROD1, MACROH2A1, MAD1L1, MAD2L1, MAD2L1BP, MAD2L2, MADD, MAEA, MAF1, MAFF, MAFG, MAGEB3, MAGOH, MAGOHB, MAGT1, MAIP1, MAK16, MALAT1,
MALSU1, MALT1, MAML1, MAML3, MAN1A1, MAN1A2, MAN1B1, MAN1C1, MAN2A2, MAN2B1, MAN2B2, MAN2C1, MANBA, MANBAL, MANEA, MANF, MAP1LC3B, MAP1S, MAP2K1, MAP2K2, MAP2K3, MAP2K4, MAP2K5, MAP2K7, MAP3K1,
MAP3K10, MAP3K11, MAP3K15, MAP3K2, MAP3K20, MAP3K3, MAP3K4, MAP3K6, MAP3K7, MAP4, MAP4K1, MAP4K2, MAP4K3, MAP4K5, MAP7D1, MAPDA, MAPK1, MAPK14, MAPK1IP1L, MAPK3, MAPK6, MAPK7, MAPK8, MAPK8IP3, MAPK9,
MAPKAPK3, MAPKAPK5, MAPKBP1, MARCHF2, MARCHF3, MARCHF5, MARCHF6, MARCHF7, MARCHF8, MARCKSL1, MARF1, MARK3, MARK4, MARS1, MARS2, MARVELD1, MAST2, MAST3, MASTL, MAT2A, MAT2B, MATCAP1, MATR3, MAU2, MAVS,
MBD1, MBD4, MBD5, MBD6, MBIP, MBLAC1, MBLAC2, MBNL1, MBNL2, MBNL3, MBOAT1, MBOAT2, MBOAT7, MBTD1, MBTPS2, MC2R, MCAT, MCCC1, MCEE, MCFD2, MCL1, MCM10, MCM2, MCM3, MCM3AP,
MCM4, MCM6, MCM7, MCM8, MCM9, MCOLN1, MCPH1, MCRIP1, MCRIP2, MCTS1, MCU, MCUR1, MDC1, MDH1, MDH2, MDM2, MDM4, MDP1, ME1, ME2, MEA1, MEAF6, MEAK7, MECP2, MECR,
MED1, MED10, MED11, MED12, MED13, MED13L, MED15, MED16, MED17, MED18, MED19, MED20, MED21, MED22, MED23, MED24, MED25, MED27, MED28, MED29, MED30, MED31, MED4, MED6, MED7,
MED8, MEF2A, MEGF8, MEGF9, MEIS1, MEIS2, MELK, MEMO1, MEN1, METAP1, METAP1D, METRN, METTL1, METTL13, METTL14, METTL15, METTL17, METTL18, METTL21A, METTL22, METTL23, METTL25, METTL25B, METTL26, METTL2A,
METTL3, METTL4, METTL5, METTL6, METTL8, METTL9, MEX3A, MEX3B, MEX3C, MEX3D, MFAP1, MFAP3, MFF, MFN1, MFN2, MFNG, MFSD1, MFSD11, MFSD12, MFSD2A, MFSD2B, MFSD6, MFSD8, MGA, MGAT2,
MGAT4B, MGME1, MGRN1, MIB1, MIB2, MICALL1, MICALL2, MICOS10, MICOS13, MICU1, MICU2, MICU3, MID1IP1, MIDEAS, MIEF1, MIEF2, MIER1, MIER2, MIER3, MIF, MIF4GD, MIGA1, MIGA2, MIIP, MIMS1,
MIMS2, MINDY1, MINDY2, MINDY3, MINPP1, MIOS, MIPEP, MIPOL1, MIR1306, MIR130B, MIR132, MIR142, MIR144, MIR146B, MIR148A, MIR148B, MIR150, MIR15A, MIR15B, MIR16-1, MIR16-2, MIR17, MIR17HG, MIR186, MIR18A,
MIR191, MIR193B, MIR19A, MIR20A, MIR21, MIR212, MIR219A1, MIR22, MIR22HG, MIR26B, MIR2861, MIR301A, MIR301B, MIR3064, MIR326, MIR345, MIR3960, MIR423, MIR425, MIR451A, MIR484, MIR505, MIR5100, MIR7-1, MIR718,
MIR762, MIR9-2, MIR92A1, MIRLET7D, MIRLET7G, MIRLET7I, MIS12, MIS18A, MIS18BP1, MISO1, MITD1, MITF, MIX23, MKI67, MKKS, MKLN1, MKNK1, MKNK2, MKRN1, MKRN2, MLEC, MLF2, MLH1, MLKL, MLLT10,
MLLT11, MLLT3, MLLT6, MLST8, MLX, MLXIP, MLYCD, MMAA, MMAB, MMACHC, MMADHC, MMD, MMGT1, MMP14, MMS19, MMS22L, MMUT, MNAT1, MND1, MNMIP1, MNS1, MOAP1, MOB1A, MOB1B, MOB2,
MOB3A, MOB3B, MOB3C, MOB4, MOCS1, MOCS2, MOCS3, MOGS, MON1A, MON1B, MON2, MORC2, MORC4, MORF4L2, MORN1, MORN2, MOSPD1, MOSPD2, MOSPD3, MOV10, MPC1, MPC2, MPG, MPHOSPH10, MPHOSPH6,
MPHOSPH8, MPHOSPH9, MPLKIP, MPP1, MPP7, MPPE1, MPST, MPV17, MPV17L2, MPZ, MRFAP1, MRI1, MRM1, MRM2, MRM3, MROH8, MRPL1, MRPL10, MRPL11, MRPL12, MRPL13, MRPL14, MRPL15, MRPL16, MRPL17,
MRPL18, MRPL19, MRPL2, MRPL20, MRPL21, MRPL22, MRPL23, MRPL24, MRPL27, MRPL28, MRPL3, MRPL30, MRPL32, MRPL33, MRPL34, MRPL35, MRPL36, MRPL37, MRPL38, MRPL39, MRPL4, MRPL40, MRPL41, MRPL42, MRPL43,
MRPL44, MRPL45, MRPL46, MRPL47, MRPL48, MRPL49, MRPL50, MRPL51, MRPL52, MRPL53, MRPL54, MRPL55, MRPL57, MRPL58, MRPL9, MRPS10, MRPS11, MRPS12, MRPS14, MRPS15, MRPS16, MRPS17, MRPS18A, MRPS18B, MRPS18C,
MRPS2, MRPS21, MRPS22, MRPS23, MRPS24, MRPS25, MRPS26, MRPS27, MRPS28, MRPS30, MRPS31, MRPS33, MRPS34, MRPS35, MRPS5, MRPS6, MRPS7, MRPS9, MRRF, MRS2, MRTFA, MRTFB, MRTO4, MSANTD2, MSANTD4,
MSH2, MSH3, MSH4, MSH5, MSH6, MSI2, MSL1, MSL2, MSL3, MSMO1, MSN, MSRB1, MSRB2, MST1, MSTO1, MTA2, MTA3, MTBP, MTCH1, MTCH2, MTCP1, MTERF1, MTERF3, MTERF4, MTF2,
MTFMT, MTFP1, MTFR1, MTFR1L, MTFR2, MTG1, MTG2, MTHFD1, MTHFD1L, MTHFD2, MTHFR, MTHFSD, MTIF2, MTIF3, MTMR1, MTMR10, MTMR14, MTMR2, MTMR4, MTMR6, MTMR9, MTNAP1, MTO1, MTOR, MTPAP,
MTPN, MTR, MTRES1, MTREX, MTRF1L, MTRFR, MTRR, MTSS1, MTTP, MTX1, MTX2, MTX3, MUC13, MUL1, MUM1, MUS81, MUTYH, MVB12A, MVB12B, MVK, MVP, MXD1, MXD3, MXD4, MXI1,
MXRA8, MYBL1, MYBL2, MYC, MYCBP, MYCBP2, MYD88, MYDGF, MYEF2, MYG1, MYH10, MYL12A, MYL12B, MYL4, MYL6, MYLIP, MYNN, MYO19, MYO1C, MYO1D, MYO5A, MYO9A, MYO9B, MYSM1, MZT1,
N4BP1, N4BP2, N4BP2L1, N4BP2L2, N4BP3, NAA10, NAA16, NAA20, NAA25, NAA30, NAA35, NAA38, NAA40, NAA50, NAA60, NAB1, NAB2, NABP1, NABP2, NACC1, NADK2, NADSYN1, NAE1, NAF1, NAGK,
NAGPA, NAIF1, NAMPT, NANOS1, NANP, NANS, NAP1L4, NAPA, NAPEPLD, NAPG, NARF, NARS1, NARS2, NASP, NAT10, NAT8, NAT9, NATD1, NAXD, NAXE, NBAS, NBEAL1, NBEAL2, NBN, NBR1,
NCAPD2, NCAPD3, NCAPG, NCAPG2, NCAPH, NCAPH2, NCBP1, NCBP2, NCBP3, NCDN, NCEH1, NCF2, NCK1, NCK2, NCKAP1L, NCKAP5L, NCKIPSD, NCLN, NCOA1, NCOA2, NCOA3, NCOA5, NCOA7, NCOR1, NCS1,
NCSTN, NDC1, NDC80, NDE1, NDEL1, NDFIP1, NDFIP2, NDOR1, NDRG3, NDST2, NDUFA1, NDUFA10, NDUFA11, NDUFA12, NDUFA13, NDUFA2, NDUFA3, NDUFA5, NDUFA6, NDUFA7, NDUFA9, NDUFAB1, NDUFAF1, NDUFAF2, NDUFAF3,
NDUFAF4, NDUFAF5, NDUFAF6, NDUFAF7, NDUFAF8, NDUFB10, NDUFB11, NDUFB2, NDUFB3, NDUFB4, NDUFB5, NDUFB6, NDUFB7, NDUFB8, NDUFB9, NDUFC1, NDUFC2, NDUFS1, NDUFS2, NDUFS3, NDUFS4, NDUFS5, NDUFS6, NDUFS7, NDUFS8,
NDUFV1, NDUFV2, NDUFV3, NECAP2, NECTIN1, NECTIN2, NEDD1, NEDD4, NEDD4L, NEDD8, NEIL3, NEK1, NEK11, NEK2, NEK4, NEK7, NEK9, NELFA, NELFB, NELFCD, NELFE, NEMF, NEMP1, NEMP2, NENF,
NET1, NEU1, NEURL2, NEURL4, NF1, NF2, NFAM1, NFAT5, NFATC2IP, NFATC3, NFE2, NFE2L1, NFE2L2, NFIC, NFKB1, NFKB2, NFKBIA, NFKBIB, NFKBID, NFKBIE, NFKBIL1, NFKBIZ, NFRKB, NFS1, NFU1,
NFX1, NFXL1, NFYA, NFYB, NGDN, NGLY1, NGRN, NHLRC2, NHLRC3, NHP2, NIBAN1, NIBAN2, NIF3L1, NIN, NINL, NIP7, NIPA1, NIPA2, NIPBL, NIPSNAP2, NIPSNAP3B, NISCH, NIT1, NIT2, NKAP,
NKAPD1, NKIRAS1, NKIRAS2, NKPD1, NKRF, NKTR, NKX1-2, NLE1, NLGN2, NLK, NLN, NMD3, NME1, NME2, NME3, NME4, NME6, NME7, NMNAT1, NMNAT3, NMRAL1, NMRK1, NMT2, NNAT, NNT,
NOA1, NOAZFP, NOC3L, NOC4L, NOCT, NOL10, NOL11, NOL12, NOL6, NOL7, NOL8, NOMO1, NONO, NOP10, NOP14, NOP16, NOP2, NOP53, NOP56, NOP58, NOP9, NOPCHAP1, NOS1AP, NOTCH2, NOVA1,
NOXO1, NPAT, NPC1, NPC2, NPEPL1, NPEPPS, NPHP1, NPLOC4, NPM1, NPM3, NPRL2, NPRL3, NPTN, NQO1, NQO2, NR1D2, NR1H2, NR2C1, NR2C2, NR2C2AP, NR2F1, NR2F6, NR3C1, NR4A2, NR6A1,
NRARP, NRAS, NRBF2, NRBP1, NRDC, NRDE2, NRIP1, NRROS, NSA2, NSD2, NSD3, NSF, NSFL1C, NSL1, NSMCE1, NSMCE2, NSMCE3, NSMCE4A, NSMF, NSRP1, NSUN2, NSUN3, NSUN5, NSUN6, NT5C,
NT5C3A, NT5C3B, NT5DC1, NT5DC3, NT5M, NTAN1, NTAQ1, NTHL1, NTMT1, NTN3, NTPCR, NUAK1, NUAK2, NUB1, NUBP1, NUBP2, NUCKS1, NUCLEOLIN, NUDCD1, NUDCD2, NUDCD3, NUDT1, NUDT14, NUDT16, NUDT16L1,
NUDT18, NUDT19, NUDT2, NUDT21, NUDT22, NUDT4, NUDT5, NUDT6, NUDT8, NUDT9, NUF2, NUFIP1, NUMA1, NUMB, NUMBL, NUP107, NUP133, NUP153, NUP155, NUP188, NUP205, NUP214, NUP35, NUP37, NUP42,
NUP43, NUP50, NUP54, NUP58, NUP88, NUP93, NUP98, NUPR2, NUSAP1, NUTF2, NVL, NXF1, NXN, NXPE3, NXPE4, NXT1, OAF, OARD1, OAZ1, OAZ2, OBI1, OCIAD1, OCIAD2, ODC1, ODF2,
ODF2L, ODR4, OFD1, OGFOD1, OGFOD2, OGFR, OGFRL1, OGG1, OGT, OIP5, OLA1, OPA1, OPA3, OPN3, OPTC, OPTN, ORAI1, ORAI2, ORAI3, ORC1, ORC2, ORC3, ORC4, ORC5, ORC6,
ORMDL1, ORMDL2, ORMDL3, OS9, OSBP, OSBPL11, OSBPL1A, OSBPL2, OSBPL7, OSBPL8, OSCAR, OSCP1, OSER1, OSGEP, OSGEPL1, OSGIN2, OSM, OST4, OSTC, OSTF1, OSTM1, OTUB1, OTUD3, OTUD4, OTUD6B,
OTUD7B, OTULIN, OVCA2, OXA1L, OXCT1, OXLD1, OXNAD1, OXSM, OXSR1, P2RX1, P2RX3, P2RX4, P2RY1, P3H1, P4HA1, P4HB, PA2G4, PABIR1, PABIR2, PABPC1, PABPN1, PACC1, PACS1, PACS2, PACSIN2,
PADI3, PAF1, PAFAH1B1, PAFAH1B2, PAFAH1B3, PAGR1, PAICS, PAIP1, PAIP2, PAIP2B, PAK1IP1, PAK4, PAK6, PALB2, PALS1, PALS2, PAM16, PAN2, PAN3, PANK1, PANK2, PANK3, PAPOLG, PAPSS1, PAPSS2,
PARD6A, PARD6B, PARD6G, PARG, PARK7, PARL, PARM1, PARN, PARP1, PARP10, PARP11, PARP12, PARP16, PARP2, PARP4, PARP6, PARP9, PARPBP, PARS2, PARVB, PARVG, PASK, PATL1, PAWR, PAX9,
PAXBP1, PAXIP1, PAXX, PBDC1, PBK, PBRM1, PBX2, PBX3, PBX4, PCBD2, PCBP1, PCBP2, PCBP4, PCCA, PCCB, PCED1A, PCF11, PCGF1, PCGF2, PCGF3, PCGF6, PCIF1, PCK2, PCLAF, PCM1,
PCMT1, PCMTD1, PCNA, PCNP, PCNT, PCNX1, PCNX3, PCSK4, PCSK7, PCSK9, PCTP, PCYOX1, PCYOX1L, PCYT1A, PCYT2, PDAP1, PDCD10, PDCD11, PDCD2, PDCD2L, PDCD5, PDCD6, PDCD7, PDCL, PDCL3,
PDE12, PDE3B, PDE6D, PDE7A, PDF, PDHA1, PDHB, PDHX, PDIA2, PDIA3, PDIA6, PDIK1L, PDK3, PDLIM5, PDLIM7, PDP2, PDPR, PDRG1, PDS5A, PDSS1, PDSS2, PDXDC1, PDXK, PDXP, PDZD11,
PDZD8, PEAK1, PEBP1, PEDS1, PELI1, PELO, PER1, PER3, PET100, PET117, PEX1, PEX10, PEX11A, PEX11B, PEX12, PEX13, PEX14, PEX16, PEX19, PEX2, PEX26, PEX3, PEX5, PEX6, PF4,
PFDN1, PFDN2, PFDN5, PFDN6, PFKFB3, PFKL, PFKM, PFKP, PFN1, PFN4, PGAM1, PGAM5, PGAP2, PGD, PGGHG, PGGT1B, PGK1, PGLS, PGM1, PGM2L1, PGM3, PGP, PGPEP1, PGRMC1, PGRMC2,
PHACTR4, PHAF1, PHB1, PHB2, PHC1, PHC3, PHETA1, PHETA2, PHF1, PHF10, PHF12, PHF13, PHF14, PHF19, PHF2, PHF20, PHF20L1, PHF21A, PHF21B, PHF3, PHF5A, PHF6, PHF7, PHF8, PHIP,
PHKA1, PHKA2, PHKB, PHKG2, PHLDA1, PHLDA2, PHLDA3, PHLPP1, PHLPP2, PHOSPHO1, PHPT1, PHRF1, PHTF1, PHTF2, PHYKPL, PI4K2A, PI4K2B, PI4KA, PI4KB, PIAS1, PIAS2, PIAS3, PIAS4, PIBF1, PICALM,
PIDD1, PIEZO1, PIF1, PIGA, PIGB, PIGC, PIGF, PIGG, PIGH, PIGK, PIGL, PIGM, PIGN, PIGO, PIGP, PIGQ, PIGS, PIGT, PIGU, PIGV, PIGW, PIGX, PIH1D1, PIH1D2, PIK3C2A,
PIK3C2B, PIK3C3, PIK3CB, PIK3CD, PIK3R1, PIK3R2, PIK3R3, PIK3R4, PIKFYVE, PILRB, PIM1, PIM2, PIM3, PIMREG, PIN4, PINK1, PINLYP, PINX1, PIP4K2A, PIP4K2B, PIP4K2C, PIP4P1, PIP4P2, PIP5K1A, PIP5K1B,
PISD, PITHD1, PITPNC1, PITPNM1, PITRM1, PIWIL4, PJA2, PKD1, PKD1L3, PKDREJ, PKIG, PKLR, PKMYT1, PKN1, PKN2, PKNOX1, PLA2G12A, PLA2G15, PLA2G4A, PLAA, PLAAT3, PLAG1, PLAGL2, PLAUR, PLBD2,
PLCB2, PLCB3, PLCG1, PLCG2, PLCL2, PLD3, PLEK, PLEKHA2, PLEKHA3, PLEKHA4, PLEKHA6, PLEKHA8, PLEKHB2, PLEKHG2, PLEKHJ1, PLEKHM1, PLEKHM2, PLEKHO1, PLEKHO2, PLIN2, PLIN3, PLK1, PLK3, PLK4, PLOD1,
PLOD3, PLP2, PLPBP, PLPP2, PLPP5, PLPP7, PLRG1, PLS3, PLSCR1, PLSCR3, PLVAP, PLXNA3, PLXNC1, PLXND1, PMAIP1, PML, PMM1, PMM2, PMPCA, PMPCB, PMS1, PMS2, PMVK, PNISR, PNKD,
PNKP, PNN, PNO1, PNPLA2, PNPLA7, PNPLA8, PNPO, PNPT1, PNRC1, PNRC2, POC1A, POC1B, POC5, PODXL, POFUT1, POFUT2, POFUT3, POGK, POGLUT1, POGLUT2, POGZ, POLA2, POLB, POLD1, POLD2,
POLD3, POLDIP2, POLDIP3, POLE, POLE3, POLE4, POLG, POLG2, POLH, POLI, POLK, POLL, POLM, POLN, POLQ, POLR1A, POLR1B, POLR1C, POLR1D, POLR1E, POLR1F, POLR1G, POLR2A, POLR2B, POLR2C,
POLR2D, POLR2E, POLR2F, POLR2G, POLR2H, POLR2I, POLR2J, POLR2K, POLR2L, POLR2M, POLR3A, POLR3B, POLR3C, POLR3D, POLR3E, POLR3F, POLR3G, POLR3GL, POLR3H, POLR3K, POLRMT, POM121, POMGNT1, POMP, POMT1,
POMT2, PON2, POP4, POP7, POR, POT1, POU2F1, POU4F1, PPA1, PPA2, PPARD, PPARGC1B, PPAT, PPCDC, PPCS, PPFIA1, PPFIA3, PPFIBP1, PPHLN1, PPIA, PPIB, PPID, PPIE, PPIF, PPIG,
PPIH, PPIL1, PPIL2, PPIL3, PPIL4, PPIP5K2, PPM1A, PPM1D, PPM1E, PPM1F, PPM1G, PPM1M, PPME1, PPOX, PPP1CA, PPP1CB, PPP1CC, PPP1R10, PPP1R11, PPP1R12A, PPP1R12B, PPP1R13B, PPP1R14B, PPP1R15A, PPP1R15B,
PPP1R16A, PPP1R18, PPP1R1B, PPP1R2, PPP1R21, PPP1R27, PPP1R35, PPP1R3E, PPP1R3F, PPP1R7, PPP1R8, PPP2R1A, PPP2R1B, PPP2R2D, PPP2R3C, PPP2R5A, PPP2R5B, PPP2R5D, PPP2R5E, PPP3CA, PPP3CB, PPP4C, PPP4R1, PPP4R3A, PPP4R3B,
PPP4R4, PPP5C, PPP6C, PPP6R2, PPP6R3, PPRC1, PPT1, PPT2, PPWD1, PQBP1, PRAG1, PRC1, PRCC, PRCP, PRDM11, PRDM15, PRDM2, PRDM4, PRDM9, PRDX1, PRDX2, PRDX3, PRDX4, PRDX5, PREB,
PRELID1, PRELID2, PRELID3A, PREP, PREPL, PREX1, PRIM1, PRIM2, PRKAA1, PRKAB1, PRKAB2, PRKACA, PRKACB, PRKAG1, PRKAG2, PRKAR1A, PRKAR2A, PRKAR2B, PRKCA, PRKCE, PRKD2, PRKDC, PRKRA, PRKRIP1, PRKX,
PRMT1, PRMT3, PRMT5, PRMT6, PRMT7, PRMT9, PRNP, PRODH, PROKR1, PRORP, PROSER1, PRP4K, PRPF18, PRPF19, PRPF3, PRPF31, PRPF38A, PRPF38B, PRPF39, PRPF4, PRPF40A, PRPF6, PRPF8, PRPS1, PRPSAP1,
PRR11, PRR12, PRR13, PRR14, PRR14L, PRR3, PRRC1, PRRC2A, PRRG1, PRRT1, PRSS41, PRUNE1, PRXL2A, PSAT1, PSD, PSEN1, PSEN2, PSENEN, PSIP1, PSKH1, PSMA1, PSMA2, PSMA3, PSMA4, PSMA5,
PSMA6, PSMA7, PSMB1, PSMB10, PSMB2, PSMB3, PSMB4, PSMB5, PSMB6, PSMB7, PSMB8, PSMB9, PSMC1, PSMC2, PSMC3, PSMC4, PSMC5, PSMC6, PSMD1, PSMD10, PSMD11, PSMD13, PSMD14, PSMD2, PSMD4,
PSMD5, PSMD6, PSMD7, PSMD8, PSMD9, PSME1, PSME2, PSME3, PSME3IP1, PSME4, PSMF1, PSMG1, PSMG2, PSMG3, PSMG4, PSPH, PSRC1, PSTK, PTAR1, PTBP2, PTBP3, PTCD1, PTCD2, PTCD3, PTDSS1,
PTDSS2, PTEN, PTER, PTGER3, PTGER4, PTGES2, PTGES3, PTGES3L, PTGIR, PTGR1, PTGR2, PTGR3, PTK2, PTK2B, PTMA, PTMS, PTOV1, PTP4A1, PTP4A2, PTPA, PTPDC1, PTPMT1, PTPN1, PTPN11, PTPN12,
PTPN13, PTPN18, PTPN23, PTPN3, PTPN4, PTPN7, PTPN9, PTPRA, PTPRC, PTPRCAP, PTPRE, PTPRJ, PTPRVP, PTRH1, PTRH2, PTRHD1, PTS, PTTG1, PTTG1IP, PUM2, PUM3, PURA, PURB, PURG, PUS1,
PUS10, PUS3, PUS7L, PUSL1, PWP1, PWP2, PWWP2A, PWWP2B, PXK, PXMP2, PXMP4, PXN, PXYLP1, PYCR2, PYCR3, PYGB, PYGL, PYGO2, PYM1, PYROXD2, QARS, QDPR, QKI, QPCTL, QRICH1,
QRSL1, QSER1, QSOX1, QSOX2, QTRT1, QTRT2, R3HCC1, R3HCC1L, R3HDM1, R3HDM2, R3HDM4, RAB10, RAB11A, RAB11B, RAB11FIP1, RAB11FIP2, RAB11FIP3, RAB11FIP5, RAB12, RAB14, RAB18, RAB1A, RAB1B, RAB20, RAB21,
RAB22A, RAB23, RAB24, RAB27A, RAB28, RAB29, RAB2B, RAB30, RAB31, RAB33B, RAB34, RAB35, RAB38, RAB3GAP1, RAB3GAP2, RAB3IP, RAB40C, RAB42, RAB43, RAB4A, RAB5A, RAB5B, RAB5IF, RAB6A, RAB7A,
RAB8A, RAB8B, RAB9A, RABAC1, RABEP1, RABEP2, RABEPK, RABGAP1, RABGAP1L, RABIF, RABL3, RABL6, RAC2, RACK1, RAD1, RAD17, RAD18, RAD21, RAD23A, RAD50, RAD51, RAD51AP1, RAD51B, RAD51C, RAD51D,
RAD52, RAD54B, RAD54L, RAD54L2, RAD9A, RAD9B, RAE1, RAF1, RALA, RALB, RALBP1, RALGAPA1, RALGAPA2, RALGAPB, RALGDS, RALGPS1, RALGPS2, RAMAC, RAN, RANBP1, RANBP10, RANBP2, RANBP3, RANBP6, RANBP9,
RANGRF, RAP1A, RAP1B, RAP1GDS1, RAP2A, RAP2B, RAP2C, RAPGEF6, RARS1, RARS2, RASA1, RASA2, RASA3, RASAL2, RASGRP2, RASIP1, RASSF3, RB1, RB1CC1, RBAK, RBBP4, RBBP5, RBBP6, RBBP7, RBCK1,
RBFA, RBFOX2, RBIS, RBKS, RBL1, RBL2, RBM10, RBM12, RBM14, RBM15, RBM15B, RBM17, RBM18, RBM19, RBM22, RBM25, RBM27, RBM28, RBM3, RBM33, RBM34, RBM39, RBM4, RBM41, RBM42,
RBM43, RBM45, RBM48, RBM4B, RBM5, RBM6, RBM7, RBM8A, RBMX, RBMX2, RBMXL1, RBSN, RBX1, RC3H1, RC3H2, RCAN1, RCAN3, RCBTB1, RCBTB2, RCC1, RCC2, RCCD1, RCE1, RCHY1, RCL1,
RCN1, RCN2, RCOR1, RCOR2, RCOR3, RCSD1, RDH10, RDH11, RDH13, RDH14, RDM1, REC114, RECK, RECQL, RECQL4, RECQL5, REEP4, REEP5, REEP6, REL, RELA, RELB, RELCH, RELL1, RELL2
